# negative regulation of lymphocyte differentiation

Organism: Homo sapiens
Source: Harmonizome dataset GO Biological Process Annotations 2015
Set type: biological process

Any process that stops, prevents, or reduces the frequency, rate or extent of lymphocyte differentiation. (Gene Ontology, GO_0045620)

Genes (38):
ZC3H8 SFRP1 IFNB1 ERBB2 FOXJ1 BCL6 PGLYRP4 IL4 GLI3 PGLYRP3 HLX FLT3 HMGB3 NFKBID RC3H1 PGLYRP1 PGLYRP2 PTPN2 SOCS5 CD74 IFNA2 IL4R IFNL1 SHH INHA
ID2 DTX1 IRF1 INHBA TNFSF4 CYLD JAK3 CTLA4 BMP4 FOXP3 FBXO7 NRARP IHH

Link: http://amigo.geneontology.org/amigo/term/GO:0045620
